# structural constituent of ribosome

Organism: Sus scrofa
Source: Gene Ontology annotations
Aspect: molecular function
Evidence codes: IBA biological aspect of ancestor; IEA electronic annotation; ISS sequence or structural similarity

The action of a molecule that contributes to the structural integrity of the ribosome.

Genes annotated directly (2):
- RPS23 (ribosomal protein S23): enables, IEA; IBA; ISS
- RPL10 (ribosomal protein L10): enables, IEA; ISS; IBA

Genes annotated directly: enables, IEA (97):
RPL35A, A0A286ZPT4, A0A8D0PPM8, MRPL37, MRPS5, A0A8W4FQ15, A0A287BKA7, A0A8W4FQJ6, A0A8W4FI33, A0A8W4FL31, A0A8D0VK21, A0A8W4FEG7, RPLP2, MRPS25, RPS6, A0A5G2QBW0, A0A8W4F6S6, Sus scrofa (pig) 5S ribosomal RNA (ENSSSCG00000031120.1, ENSSSCG00005035126.1, ENSSSCG00030019689.1), MRPS30, MRPL33, ATM, F2Z5U0, FAU, A0A4X1UV19, MRPL36,
MRPS18A, A0A8W4FNS5, A0A8W4FL27, A0A287BRC7, A0A287BPA1, F1RNZ2, RSL24D1, A0A8W4FE05, A0A8W4FE75, RPL37A, A0A287B539, MRPL21, MRPS31, A0A8W4FFU5, GADD45GIP1, A0A4X1TAM1, A0ACM8RFF0, A0A287B5R7, Sus scrofa (pig) 5S ribosomal RNA (multiple genes), MRPS18B, F1SUN6, A0A8W4FIK3, RPL37, MRPL14, A0A8W4FDX6,
RPL6, A0A8W4FIA5, MRPL52, A0A8D1GXN2, A0A8W4FJ61, MRPL34, A0A8W4FEF6, A0A8W4FLM5, A0A8W4FFM0, MRPS15, MRPL28, A0A8W4FNM9, MRPS17, A0A8W4FJD6, A0A287A730, A0A8W4FEU4, A0A5G2QUR2, A0A8W4FDJ7, RPS15, MRPS18C, A0A8W4F7Y1, DAP3, A0A8W4FDU5, RPL10A, A0A8W4FDH2,
RPL28, LOC110261249, RPL9, RPL32, LOC100627129, A0A8W4FHC3, RPL24, A0A8W4FLW2, MRPL35, RPL4, A0A8W4FBF3, MRPS21, MRPS23, A0A8W4F7A6, RPS2, RPLP0, A0A8W4FQ81, MRPL18, F1RJ35, A0A8W4FM16, F1SML8, A0A8W4FHC2

Genes annotated directly: enables, IEA; IBA (190):
A0A286ZI20, A0A286ZJ84, A0A286ZLG7, A0A286ZLV4, A0A286ZN03, A0A286ZWW9, A0A286ZYG1, A0A286ZZT1, A0A287A0X9, A0A287A0Y8, A0A287A3F6, A0A287AAN1, A0A287AF12, A0A287AQP3, A0A287ARH8, A0A287ATQ7, A0A287AW71, A0A287AWW2, A0A287AZ41, A0A287B0X4, A0A287B153, A0A287B8F8, A0A287BAK0, A0A287BCR5, A0A287BKV8,
A0A287BLX7, A0A287BM12, A0A287BRE8, A0A287BRW3, A0A4X1T5S0, A0A4X1TC40, A0A4X1TRA8, A0A4X1U758, A0A4X1VT12, A0A5G2QHB8, A0A5G2QVN8, A0A5G2RDX8, A0A8D0MS13, A0A8D1HCE4, A0A8D1WB16, A0A8W4F6T5, A0A8W4F774, A0A8W4F7D1, A0A8W4F7J1, A0A8W4F8C7, A0A8W4F8G1, A0A8W4F8S1, A0A8W4F8X4, A0A8W4F9H8, A0A8W4FAV9,
A0A8W4FB12, A0A8W4FEC2, A0A8W4FF16, A0A8W4FF74, A0A8W4FGN7, A0A8W4FH30, A0A8W4FH69, A0A8W4FIH6, A0A8W4FIN6, A0A8W4FJH4, A0A8W4FJS7, A0A8W4FJT2, A0A8W4FKD0, A0A8W4FKH5, A0A8W4FKQ6, A0A8W4FKY3, A0A8W4FLJ0, A0A8W4FLW0, A0A8W4FLX1, A0A8W4FMI9, A0A8W4FMK5, A0A8W4FNS9, A0A8W4FNU7, A0A8W4FP10, A0A8W4FP36,
A0A8W4FP38, A0A8W4FR24, F1RGC0, F1RPY4, F1S2I6, F1S4M2, F1SB47, F1SLI2, F1SMQ1, F1SNB6, F1SRB7, F2Z522, I3L8K3, I3LBH4, I3LMI4, LOC100155659, LOC100514137, LOC100525613, LOC100739087, LOC102162472, LOC102163847, LOC110262272, MRPL1, MRPL11, MRPL12,
MRPL13, MRPL15, MRPL16, MRPL17, MRPL19, MRPL2, MRPL20, MRPL22, MRPL23, MRPL24, MRPL3, MRPL30, MRPL32, MRPL4, MRPL41, MRPL43, MRPL46, MRPL47, MRPL49, MRPL51, MRPL55, MRPL9, MRPS11, MRPS14, MRPS2,
MRPS34, MRPS35, MRPS6, MRPS9, RPL10L, RPL11, RPL12, RPL13, RPL13A, RPL14, RPL15, RPL17, RPL18, RPL18A, RPL19, RPL21, RPL22, RPL22L1, RPL23, RPL23A, RPL26, RPL26L1, RPL27, RPL29, RPL3,
RPL30, RPL31, RPL34, RPL35, RPL36, RPL36A, RPL36AL, RPL38, RPL39, RPL3L, RPL5, RPL8, RPLP1, RPS11, RPS12, RPS13, RPS14, RPS15A, RPS16, RPS17, RPS18, RPS19, RPS20, RPS21, RPS24,
RPS26, RPS27, RPS27A, RPS27L, RPS28, RPS29, RPS3, RPS3A, RPS4X, RPS5, RPS7, RPS8, RPS9, RPSA, UBA52

Genes annotated directly: enables, IBA (16):
A0A287AZ95, A0A287BHR5, A0A287BPV7, A0A5G2QQZ4, A0A5G2QST0, A0A8D0ZHN3, A0A8W4FCJ8, A0A8W4FRB4, F1SBK3, ISG15, MRPL40, MRPL54, MRPS7, RPL7L1, SRBD1, UBC

Genes annotated directly: enables, IBA; IEA (6):
- A0A5G2QAN6
- A0A8W4F9X9
- MRPL57 (mitochondrial ribosomal protein L57)
- RPL7 (ribosomal protein L7)
- RPS10 (ribosomal protein S10)
- RPS25 (ribosomal protein S25)

Complexes and other annotated entities (150):
- 5S ribosomal RNA (ENSSSCG00070030438.1): enables, IEA
- 5S ribosomal RNA (ENSSSCG00070002475.1): enables, IEA
- 5S ribosomal RNA (ENSSSCG00070020396.1): enables, IEA
- 5S ribosomal RNA (ENSSSCG00070005420.1): enables, IEA
- 5S ribosomal RNA (ENSSSCG00070004153.1): enables, IEA
- lncRNA (ENSSSCG00000041461.2): enables, IEA
- rRNA (ENSSSCG00015032305.1): enables, IEA
- lncRNA (ENSSSCG00070004841.1): enables, IEA
- lncRNA (ENSSSCG00070016026.1): enables, IEA
- 5S ribosomal RNA (ENSSSCG00070029404.1): enables, IEA
- lncRNA (ENSSSCG00070016048.1): enables, IEA
- 5S ribosomal RNA (ENSSSCG00070009756.1): enables, IEA
- lncRNA (ENSSSCG00000058037.1): enables, IEA
- 12S ribosomal RNA: enables, IEA
- 5S ribosomal RNA (ENSSSCG00070016901.1): enables, IEA
- 5S ribosomal RNA (ENSSSCG00070009020.1): enables, IEA
- lncRNA (ENSSSCG00070012793.1): enables, IEA
- 5S ribosomal RNA (ENSSSCG00070024609.1): enables, IEA
- 5S ribosomal RNA (ENSSSCG00070021316.1): enables, IEA
- 5S ribosomal RNA (ENSSSCG00005017660.1): enables, IEA
- lncRNA (ENSSSCG00000053685.1): enables, IEA
- 5S ribosomal RNA (ENSSSCG00070017284.1): enables, IEA
- lncRNA (ENSSSCG00015032243.1): enables, IEA
- 5S ribosomal RNA (ENSSSCG00070024014.1): enables, IEA
- 5S ribosomal RNA (ENSSSCG00070018564.1): enables, IEA
- 5S ribosomal RNA (ENSSSCG00070011312.1): enables, IEA
- 5S ribosomal RNA (ENSSSCG00070023908.1): enables, IEA
- 5S ribosomal RNA (ENSSSCG00070003728.1): enables, IEA
- partial large subunit ribosomal RNA: enables, IEA
- lncRNA (ENSSSCG00070022929.1): enables, IEA
- 28S ribosomal RNA from Sus scrofa (PDB 3J7Q, chain 5): enables, IEA
- lncRNA (ENSSSCG00065069801.1): enables, IEA
- 5S ribosomal RNA (ENSSSCG00070029115.1): enables, IEA
- lncRNA (ENSSSCG00015063753.1): enables, IEA
- 5S ribosomal RNA (ENSSSCG00070014580.1): enables, IEA
- 5S ribosomal RNA (ENSSSCG00070025202.1): enables, IEA
- 5S ribosomal RNA (ENSSSCG00070017743.1): enables, IEA
- lncRNA (ENSSSCG00050020407.1): enables, IEA
- 5S ribosomal RNA (ENSSSCG00070025462.1): enables, IEA
- 5S ribosomal RNA (ENSSSCG00070020097.1): enables, IEA
- 5S ribosomal RNA (ENSSSCG00070005090.1): enables, IEA
- 5S ribosomal RNA (ENSSSCG00070020578.1): enables, IEA
- 5S ribosomal RNA (ENSSSCG00070001173.1): enables, IEA
- 5S ribosomal RNA (ENSSSCG00070004320.1): enables, IEA
- 5S ribosomal RNA (ENSSSCG00045013373.1, ENSSSCG00060064185.1, ENSSSCG00070011898.1): enables, IEA
- 5S ribosomal RNA (ENSSSCG00070008484.1): enables, IEA
- 5S ribosomal RNA (ENSSSCG00070012047.1): enables, IEA
- 5S ribosomal RNA (ENSSSCG00070000229.1): enables, IEA
- 5S ribosomal RNA (ENSSSCG00055015901.1): enables, IEA
- 5S ribosomal RNA (ENSSSCG00070010590.1): enables, IEA
- 5S ribosomal RNA (ENSSSCG00070008926.1): enables, IEA
- lncRNA (ENSSSCG00000063471.1): enables, IEA
- 16S ribosomal RNA: enables, IEA
- 5S ribosomal RNA (ENSSSCG00070009584.1): enables, IEA
- 5S ribosomal RNA (ENSSSCG00070004756.1): enables, IEA
- 5S ribosomal RNA (ENSSSCG00070015703.1): enables, IEA
- 5S ribosomal RNA (ENSSSCG00070029946.1): enables, IEA
- partial 5S ribosomal RNA: enables, IEA
- lncRNA (ENSSSCG00015044856.1): enables, IEA
- partial small subunit ribosomal RNA: enables, IEA
- 5S ribosomal RNA (ENSSSCG00070025274.1): enables, IEA
- 5S ribosomal RNA (ENSSSCG00070004311.1): enables, IEA
- 5S ribosomal RNA (ENSSSCG00070025269.1): enables, IEA
- lncRNA (ENSSSCG00070010014.1): enables, IEA
- 5S ribosomal RNA (ENSSSCG00070023105.1): enables, IEA
- 5S ribosomal RNA (ENSSSCG00030042584.1, ENSSSCG00035008847.1): enables, IEA
- lncRNA (ENSSSCG00070022916.1): enables, IEA
- 5S ribosomal RNA (ENSSSCG00070003803.1): enables, IEA
- lncRNA (ENSSSCG00045024842.1, ENSSSCG00055015005.1): enables, IEA
- 5S ribosomal RNA (ENSSSCG00070010426.1): enables, IEA
- 5S ribosomal RNA (ENSSSCG00070026528.1): enables, IEA
- lncRNA (ENSSSCG00070006258.1): enables, IEA
- lncRNA (ENSSSCG00060073741.1): enables, IEA
- lncRNA (ENSSSCG00045012635.1): enables, IEA
- lncRNA (ENSSSCG00035006336.1): enables, IEA
- 5S ribosomal RNA (ENSSSCG00070003132.1): enables, IEA
- 18S Ribosomal RNA from Sus scrofa (PDB 3J7P, chain S2): enables, IEA
- 5S ribosomal RNA (ENSSSCG00070012051.1): enables, IEA
- lncRNA (ENSSSCG00000056698.1): enables, IEA
- 5S ribosomal RNA (ENSSSCG00070029425.1): enables, IEA
- 5S ribosomal RNA (ENSSSCG00070026259.1): enables, IEA
- 5S ribosomal RNA (ENSSSCG00070002588.1): enables, IEA
- 5.8S ribosomal RNA (ENSSSCG00045028139.1): enables, IEA
- 5S ribosomal RNA (ENSSSCG00070022578.1): enables, IEA
- 5S ribosomal RNA (ENSSSCG00070023048.1): enables, IEA
- 16S ribosomal RNA, mitochondrial from Sus scrofa (PDB 6GB2, chain BA): enables, IEA
- 5S ribosomal RNA (ENSSSCG00070028662.1): enables, IEA
- 5S ribosomal RNA (ENSSSCG00070027405.1): enables, IEA
- 5S ribosomal RNA (ENSSSCG00070001402.1): enables, IEA
- 5S ribosomal RNA (ENSSSCG00030022729.1): enables, IEA
- lncRNA (ENSSSCG00070020614.1): enables, IEA
- 5S ribosomal RNA (ENSSSCG00070007284.1): enables, IEA
- 5S ribosomal RNA (ENSSSCG00070004429.1): enables, IEA
- 5S ribosomal RNA (ENSSSCG00005014156.1): enables, IEA
- 5S ribosomal RNA (ENSSSCG00070017353.1): enables, IEA
- 5S ribosomal RNA from Sus scrofa (PDB 3J7Q, chain 7): enables, IEA
- 5S ribosomal RNA (ENSSSCG00070005175.1): enables, IEA
- 5S ribosomal RNA (multiple genes): enables, IEA
- 5S ribosomal RNA (ENSSSCG00070016032.1): enables, IEA
- 5S ribosomal RNA (ENSSSCG00070006863.1): enables, IEA
- 5S ribosomal RNA (ENSSSCG00070020611.1): enables, IEA
- 5S ribosomal RNA (ENSSSCG00070030285.1): enables, IEA
- 5S ribosomal RNA (ENSSSCG00070014132.1): enables, IEA
- 5S ribosomal RNA (ENSSSCG00070017734.1): enables, IEA
- lncRNA (ENSSSCG00000052959.1): enables, IEA
- 5S ribosomal RNA (ENSSSCG00070003905.1): enables, IEA
- lncRNA (ENSSSCG00070021229.1): enables, IEA
- lncRNA (ENSSSCG00070009963.1): enables, IEA
- rRNA (ENSSSCG00000018063.3, ENSSSCG00070030623.1): enables, IEA
- 5S ribosomal RNA (ENSSSCG00070008496.1): enables, IEA
- 5S ribosomal RNA (ENSSSCG00070021776.1): enables, IEA
- lncRNA (ENSSSCG00050020542.1): enables, IEA
- lncRNA (ENSSSCG00025023459.1): enables, IEA
- 5S ribosomal RNA (ENSSSCG00070003203.1): enables, IEA
- 5S ribosomal RNA (ENSSSCG00070000510.1): enables, IEA
- 5S ribosomal RNA (ENSSSCG00070026481.1): enables, IEA
- 5S ribosomal RNA (ENSSSCG00070010768.1): enables, IEA
- 5S ribosomal RNA (ENSSSCG00070018398.1): enables, IEA
- 5S ribosomal RNA (ENSSSCG00070001670.1): enables, IEA
- 5S ribosomal RNA (ENSSSCG00070004325.1): enables, IEA
- lncRNA (ENSSSCG00070016036.1): enables, IEA
- 5S ribosomal RNA (ENSSSCG00070025764.1): enables, IEA
- 5S ribosomal RNA (ENSSSCG00070019677.1): enables, IEA
- 5S ribosomal RNA (ENSSSCG00070000883.1): enables, IEA
- lncRNA (ENSSSCG00000041327.2): enables, IEA
- lncRNA (ENSSSCG00070010915.1): enables, IEA
- lncRNA (ENSSSCG00070022937.1): enables, IEA
- 5S ribosomal RNA (ENSSSCG00070029111.1): enables, IEA
- 5S ribosomal RNA (ENSSSCG00040058191.1): enables, IEA
- lncRNA (ENSSSCG00070010015.1): enables, IEA
- 5S ribosomal RNA (ENSSSCG00070016636.1): enables, IEA
- 5S ribosomal RNA (ENSSSCG00070006710.1): enables, IEA
- 5S ribosomal RNA (ENSSSCG00070012054.1): enables, IEA
- 5S ribosomal RNA (ENSSSCG00070006199.1): enables, IEA
- rRNA (ENSSSCG00005033007.1): enables, IEA
- lncRNA (ENSSSCG00070010883.1): enables, IEA
- 5S ribosomal RNA (ENSSSCG00070019117.1): enables, IEA
- 5S ribosomal RNA (ENSSSCG00070009853.1): enables, IEA
- 5S ribosomal RNA (ENSSSCG00070019518.1): enables, IEA
- 5S ribosomal RNA (ENSSSCG00070021169.1): enables, IEA
- 5S ribosomal RNA (ENSSSCG00025010030.1, ENSSSCG00045008867.1): enables, IEA
- lncRNA (ENSSSCG00070012554.1): enables, IEA
- partial 16S ribosomal RNA: enables, IEA
- 5S ribosomal RNA (ENSSSCG00065005517.1): enables, IEA
- lncRNA (ENSSSCG00070022918.1): enables, IEA
- 5S ribosomal RNA (ENSSSCG00070002882.1): enables, IEA
- 5S ribosomal RNA (ENSSSCG00070030073.1): enables, IEA
- 28S ribosomal RNA from Sus scrofa (PDB 3J7P, chain 5): enables, IEA
- 5S ribosomal RNA (ENSSSCG00070004701.1): enables, IEA
- 5S ribosomal RNA (ENSSSCG00070019856.1): enables, IEA

Identifier: GO:0003735
Parent terms: is a structural molecule activity
